Organism: Homo sapiens
Source: miEAA, NPInter mature

microRNAs (17):
- hsa-miR-1249-3p
- hsa-miR-1306-3p
- hsa-miR-138-2-3p
- hsa-miR-145-3p
- hsa-miR-212-5p
- hsa-miR-296-3p
- hsa-miR-320b
- hsa-miR-320c
- hsa-miR-320d
- hsa-miR-330-3p
- hsa-miR-371a-3p
- hsa-miR-382-5p
- hsa-miR-4429
- hsa-miR-455-3p
- hsa-miR-5195-3p
- hsa-miR-744-3p
- hsa-miR-874-3p

microRNA set: DOM3Z
